Proteins with Altered Expression in Cancer-Associated Dysregulated DNA Repair
Homo sapiens, Enrichr library Elsevier Pathway Collection

Set type: genes taking part in a curated pathway
Resource: http://www.transgene.ru/disease-pathways/

Genes (32):
- ATM (ATM serine/threonine kinase)
- ATRX (ATRX chromatin remodeler)
- BRCA1 (BRCA1 DNA repair associated)
- BRCA2 (BRCA2 DNA repair associated)
- DNMT1 (DNA methyltransferase 1)
- FEN1 (flap structure-specific endonuclease 1)
- HMGA2 (high mobility group AT-hook 2)
- LIG1 (DNA ligase 1)
- MGMT (O-6-methylguanine-DNA methyltransferase)
- MIR155 (microRNA 155)
- MIR15A (microRNA 15a)
- MIR16-1 (microRNA 16-1)
- MIR21 (microRNA 21)
- MIR26A1 (microRNA 26a-1)
- MIR373 (microRNA 373)
- MIRLET7A1 (microRNA let-7a-1)
- MLH1 (mutL homolog 1)
- MSH2 (mutS homolog 2)
- MSH3 (mutS homolog 3)
- MSH6 (mutS homolog 6)
- MUTYH (mutY DNA glycosylase)
- OGG1 (8-oxoguanine DNA glycosylase)
- PMS1 (PMS1 homolog 1, mismatch repair system component)
- PMS2 (PMS1 homolog 2, mismatch repair system component)
- POLB (DNA polymerase beta)
- POLE (DNA polymerase epsilon, catalytic subunit)
- RAD51 (RAD51 recombinase)
- TP53BP1 (tumor protein p53 binding protein 1)
- WRN (WRN RecQ like helicase)
- XPC (XPC complex subunit, DNA damage recognition and repair factor)
- XRCC2 (X-ray repair cross complementing 2)
- XRCC4 (X-ray repair cross complementing 4)
